Organism: Homo sapiens
Source: Harmonizome dataset GO Cellular Component Annotations 2015
Set type: cellular component

Genes (34):
- INHA (inhibin subunit alpha)
- PTPRK (protein tyrosine phosphatase receptor type K)
- RPGR (retinitis pigmentosa GTPase regulator)
- GNAT1 (G protein subunit alpha transducin 1)
- PDC (phosducin)
- GNAT3 (G protein subunit alpha transducin 3)
- ATP8A2 (ATPase phospholipid transporting 8A2)
- RP1 (RP1 axonemal microtubule associated)
- CNGB3 (cyclic nucleotide gated channel subunit beta 3)
- USH1C (USH1 protein network component harmonin)
- PCARE (photoreceptor cilium actin regulator)
- ARR3 (arrestin 3)
- PPEF2 (protein phosphatase with EF-hand domain 2)
- RHO (rhodopsin)
- SHANK2 (SH3 and multiple ankyrin repeat domains 2)
- PRKCA (protein kinase C alpha)
- RAB27A (RAB27A, member RAS oncogene family)
- MYO3B (myosin IIIB)
- AHI1 (Abelson helper integration site 1)
- PROM1 (prominin 1)
- MYO5A (myosin VA)
- PCDH15 (protocadherin related 15)
- MYRIP (myosin VIIA and Rab interacting protein)
- GNAT2 (G protein subunit alpha transducin 2)
- SAG (S-antigen visual arrestin)
- CACNA1F (calcium voltage-gated channel subunit alpha1 F)
- IFT20 (intraflagellar transport 20)
- MERTK (MER proto-oncogene, tyrosine kinase)
- PTGS1 (prostaglandin-endoperoxide synthase 1)
- MAK (male germ cell associated kinase)
- OCRL (OCRL inositol polyphosphate-5-phosphatase)
- MYO7A (myosin VIIA)
- IQCB1 (IQ motif containing B1)
- TULP1 (TUB like protein 1)

Set: photoreceptor outer segment
The outer segment of a vertebrate photoreceptor that contains discs of photoreceptive membranes. (Gene Ontology, GO_0001750)
Link: http://amigo.geneontology.org/amigo/term/GO:0001750
